# JDP2 (Jun dimerization protein 2)

Organism: Homo sapiens
Source: ChEA3 tissue library, all tissues
Content: genes co-expressed with the factor in samples of this tissue

Co-expressed genes (300):
PLEKHO2, C5AR1, METRNL, GRN, MGAT1, OSCAR, CD14, CEBPB, SLC15A3, SPI1, PILRA, FCGRT, EMILIN2, CTSZ, CD68, MAN2B1, TMEM127, SLC43A2, SIRPA, NINJ1, LILRB2, AP5B1, TLR2, TOM1, LAMP1,
HCK, SIGLEC9, BCL3, VASP, GNAI2, LRP1, SLC11A1, MMP9, FBLN2, ZYX, TYROBP, TFE3, FAM20C, ENG, TCIRG1, TNFRSF1B, FOSL2, TWIST2, LRP10, ARAP1, SLC49A3, CD163, APOBR, TMEM119, PLEKHM2,
MYO9B, TYMP, BRI3, THEMIS2, LILRB5, RNASE1, IFI30, TNFRSF1A, SECTM1, TSPAN4, PIK3R5, ARRB2, STAB1, C1QA, CTSB, DRAM1, C1QC, RCN3, HK3, GPR84, FOLR2, CD300C, IL17RA, PRKCD, ADAM33,
CSF1R, PODN, RELT, SIGLEC1, RAB7B, TMEM51, IFNGR2, OGFR, PLAUR, STX11, MAPKAPK2, CEBPD, TIMP2, MXRA8, UNC93B1, PLEKHO1, GAA, EHBP1L1, ITGAX, RRAS, NCF2, PPP1R18, VSIG4, TGFB1, LILRB3,
SBNO2, LILRB4, LRRC25, RXRA, LAPTM5, ELF4, ANXA11, SLC16A3, PSAP, HMOX1, PHLDA3, TNIP1, EFHD2, SIGLEC14, TICAM1, NPL, CXCL16, CCR1, CD4, VSIR, VASN, NAGK, LGMN, PNPLA6, SLC8B1,
CD248, MRGPRF, CHMP4B, NUCB1, PFKFB3, LILRA6, ADGRA2, NCF1B, C3AR1, EFEMP2, ITGAM, TRPM2, CYTH4, TNFAIP2, RIN3, EHD1, NFKBIE, MAN2B2, DOK3, CTSD, ABCD1, CYBA, SPHK1, FMNL1, MMP19,
NCF1C, BST1, KIAA0930, PXDC1, PLBD1, CAPG, NPC2, MVP, TREM1, NFAM1, TBXAS1, ALOX5, FCER1G, SLC2A6, NCF1, GRINA, PTAFR, LYN, CMKLR1, AMPD3, AP5Z1, ACP5, NCF4, PLXND1, RHOG,
MAFB, MMP14, RELB, ADGRE2, ARL8A, CALHM2, PPM1M, ADM, FBLN5, FUCA1, CYBB, FGR, TBC1D2B, ELL, RAB35, CTSS, MSC, TNFSF13, EVA1B, RECK, TBC1D2, GMIP, RAB3IL1, TNFSF12, RAB5C,
RNF19B, NADK, SLC7A7, FTL, CLEC5A, MCL1, LGALS9, GAS6, CLEC7A, ARSA, ADAP2, ICAM1, COL1A1, MPEG1, SNX18, TNS3, PTPRE, MAP3K3, MYO1F, AOAH, TLR4, FTH1, ARHGEF2, MRC2, DENND3,
CD81, LITAF, C1R, USF2, CTD-2192J16.22, DPRXP4, MYADM, COL6A2, SRC, ACSL1, TLN1, ZNF865, SDF4, SLC66A2, MS4A7, CLEC4E, NOD2, PDGFRB, WAS, PLEKHM1, PI4K2A, ADAMTS2, CFP, CCDC80, CREG1,
EMILIN1, SLIT3, UBTD1, AHRR, LACTB, CHPF2, ADGRG3, COL6A1, CD300LB, BCL6, SQOR, CSRNP1, ADAM8, VAV1, COTL1, STK40, ISLR, ECM1, FCAR, AIF1, ITGB5, QSOX1, CTDSP1, OLFML2B, LILRB1,
PPP1R12C, SIGLEC5, IRAK3, CLCN7, MAP2K3, SIRPB2, PPARD, IL1R2, PLCB2, GLIPR2, RARA, LASP1, TSPO, CEMIP, NLRP3, ARHGEF40, STX4, CUEDC1, NR1H3, ZNF710, LILRA2, EHD2, RETN, RASGRP4, COL12A1
